# LDL LEVELS IN HIV INFECTION

Organism: Homo sapiens
Source: Enrichr library GWAS Catalog 2025
Set type: genes mapped to variants associated with a trait
Resource: https://www.ebi.ac.uk/gwas

Genes (69):
ADCY2, ADGRL4, ANKRD24, APOB, APOE, AQP9, ARGFX, ARHGAP26, ATG10, ATP8A1, BRINP1, CDC37, CELSR2, CLIC5, CST7, CTNNA2, CWC15, DHODH, DLC1, DOCK10, DPRX, ESRRG, EYS, FABP12, FARP1,
GPATCH2, GREB1, GRM3, HS3ST2, HUNK, KIF16B, KL, LAMC1, LBR, LDLR, LHFPL3, LHX3, MAP2, MRPL15, NCKAP5, NDST4, NPIPB4, NYAP2, OR52B4, PDE4A, PKNOX2, PRKG1, RAB38, RBFOX3, RCOR1,
RNF146, ROBO2, RSPO3, RUNX2, SFT2D2, SHCBP1L, SMARCA4, SORBS2, SOX17, SYNDIG1, TBC1D21, TDRD15, TIPRL, TLR4, TMEM132B, TMEM250, TNIP1, TNRC18, ZNF717
